ZNF549 (zinc finger protein 549)
Homo sapiens, ChEA3 tissue library, fibroblast

Content: genes co-expressed with the factor in samples of this tissue

Co-expressed genes (300):
ZFP14, TSLIG3C, CA5A, KLRD1, FGF13, MYLK3, PCDHA4, SLC27A5, IKZF3, OLA1P3, CCDC122, BDH1, FAM221A, SLC36A3, RNF125, CCDC125, RP11-307A17.2, FAM228B, RPS6KA5, HTN1, AC156455.2, ATP1A4, AL023806.1, METTL2B, CEACAM8,
GNRHR2, CFAP69, KIR3DX1, LA16C-431H6.6, NOS1, L2HGDH, KCNB1, LRIG2, RPS6KL1, ACOT11, EYS, SPATA6L, CYP4F8, MTO1, MAB21L3, SLC26A8, VWA5B1, FRRS1L, RP11-169L17.3, MTRFR, LGSN, ZNF793, ATP1B4, C4BPB, ZNF169,
INTU, NOPCHAP1, C12orf76, TBX6, RP11-153M7.3, FBXL18, CLN5, ZNF562, ZNF383, FAM227A, ZNF785, RP11-455G16.1, SACK1F, PRRG4, ASPA, ATP10B, SULT2A1, LY9, ADAMTSL3, CTD-2554C21.2, CTCFL, FRK, CFAP92, CEACAM22P, EPB41L4A,
ZNF587, TMPRSS11BNL, WHAMMP3, RP11-567M21.3, SERPINA10, FSIP2, TLCD3B, ZNF486, CYSLTR1, ZNF471, RP5-1000K24.2, FTO, C15orf40, ZNF519, ETF1P2, PTCHD1, SLFN12L, INPP5B, TMEM212, ASB3, LDHAL6CP, ANKRD45, TMEM78, SPN, ADAM32,
ZBTB8B, FCAR, PDCD6IPP2, TRAPPC3L, TIGD1, HELB, ZNF506, LCN15, GYG2P1, PDE1B, NCMAP, PGM5P2, TMEM182, SMAD2, AP006285.1, AP006285.2, PDE6A, KLK10, MAP3K13, ZC3H11D, TCF23, C2orf81, SEC14L6, HINFP, AGO3,
ATP9B, WNT9B, KYNU, OPRD1, MORC4, LAMP3, TMPRSS4, C4orf36, ZNF430, FCRL2, ZNF814, ORC4, TMEM145, AKR1B15, CHP2, ANKLE1, LYPD5, RILPL1, CMB9-22P13.1, REXO1L1P, DMAC2L, KIAA1328, PARP15, RP11-176H8.1, CFAP97D1,
HERC2P5, FAM47E, MCF2L2, LDLRAD1, SLC60A1, TNFRSF9, NLRP12, MAGI2, HERC2P8, RP4-701O16.5, ZNF766, ZNF665, NKTR, PRR3, ZNF445, FLJ42102, RP11-310N16.1, PRAM1, FAM186A, SLC14A2, ADGRG2, SFXN2, LRRC57, UNC80, CFAP221,
XKR9, ACTL11P, SLC13A5, ARHGAP15, ADH4, KPNA5, TRIM73, CCL22, RP11-124D2.7, VMP1, MGAT4C, C1orf167, ZNF124, TPH2, WDPCP, ZNF90, GATAD1, GLIPR1L2, RP11-809N15.3, SGSM1, MDM4, ZCCHC8, ABCC6, TOGARAM2, BLOC1S6,
AC004813.1, LRRC37A2, ODF2L, RP11-10O17.1, ASTN2, MIPOL1, LRCH3, CSPG4P12, SLC2A5, POU2AF1, TMEM45A, FAM241A, MED17, REL, CFAP54, ADRA1A, TRAPPC2, SCAND2P, GP2, PTBP2, FTLP2, IYD, TVP23C, RP11-624J6.2, HAMP,
SFT2D2, SULT1B1, BORCS8, OPHN1, ZNF7, STARD8, GADL1, CA13, COL28A1, CDH17, AL353898.1, DHODH, CFLAR, ZSCAN25, NIBAN3, ZNF154, PCDHA9, SYTL1, RDH16, ZNF345, DGKB, TMEM266, FBXL20, ZNF713, FTLP6,
TBC1D8B, DNAAF1, CYP8B1, HSPE1P10, LYRM7, CR1, METTL21A, NAIP, TRIM58, TAS2R4, CYP17A1, AFG2A, PCDHA10, PDE12, EPPIN, CYB5R4, RGPD5, ZRANB3, ZNF37BP, LINC02210, EFHC1, OR4A14P, CSMD3, HTRA4, CD84,
RP11-437B10.1, CYP1A2, LCA5L, ZNF844, CAPS2, NWD1, CATSPERG, LPO, ORC6, TOR1AIP2, NR5A2, NOS2P3, LINC02898, RP11-583F2.1, LILRB1, ATCAY, RNFT2, KCNJ14, CXorf38, LRRC49, RP11-231P20.2, DOCK5, GGT6, ABHD1, TRIM52
